ICD10:M32
Homo sapiens, DISEASES (Jensen lab), knowledge channel; confidence from 1 to 5

Genes annotated directly (5):
- SAA1 (serum amyloid A1): confidence 3, AmyCo
- SAA2 (serum amyloid A2): confidence 3, AmyCo
- TLR7 (toll like receptor 7): confidence 4, UniProtKB-KW
- XRCC5 (X-ray repair cross complementing 5): confidence 4, UniProtKB-KW
- XRCC6 (X-ray repair cross complementing 6): confidence 4, UniProtKB-KW

Genes annotated directly: confidence 5, MedlinePlus (9):
RIPK1, DNASE1L3, TNFAIP3, NCF2, CRP, PDCD1, PTPN22, BANK1, DNASE1

Genes annotated directly: confidence 5, MedlinePlus | confidence 4, UniProtKB-KW (13):
- C4A (complement C4A (Chido/Rodgers blood group))
- C4B (complement C4B (Chido/Rodgers blood group))
- CR2 (complement C3d receptor 2)
- CTLA4 (cytotoxic T-lymphocyte associated protein 4)
- FCGR2B (Fc gamma receptor IIb)
- IRF5 (interferon regulatory factor 5)
- ITGAM (integrin subunit alpha M)
- LTK (leukocyte receptor tyrosine kinase)
- RASGRP1 (RAS guanyl releasing protein 1)
- STAT4 (signal transducer and activator of transcription 4)
- TLR5 (toll like receptor 5)
- TNFSF4 (TNF superfamily member 4)
- TREX1 (three prime repair exonuclease 1)
